Organism: Homo sapiens
Source: MSigDB 2026.2.Hs, GO biological process

Members (76):
PSMB3 IL12A HLA-DPA1 PSMB9 LGALS9 TLR8 IL12RB2 IL1B PDE4B HMSD PSMB1 FZD5 IL23A PSMB8 WNT5A TLR9 TLR7 ISL1 IL1R1 PSMA1 SCRIB CCR2 PSMA5 CLEC7A CD160
HMHB1 ZP3 CYRIB HLA-DPB1 PSMA6 PDE4D BTN3A2 EBI3 HLA-A IL12RB1 F2RL1 TLR4 IL12B TNFSF4 IL27 PSMB4 CD276 PSMB10 CD244 SLC11A1 PSMB2 CRTAM HSPD1 IL18R1 PTPN22
PYCARD SLAMF6 ZFPM1 CEBPG PSMA4 CD2 FADD IL21 PSMA3 TXK TLR3 APP HAVCR2 IL18RAP PSMA7 IFNL1 IL18 LILRB1 PSMA2 ARID5A CD14 SLAMF1 ISG15 IL23R BTN3A1
SLC7A5

Set: GOBP_POSITIVE_REGULATION_OF_TYPE_II_INTERFERON_PRODUCTION
positive regulation of type II interferon production
Exact source: GO:0032729
